# mucopolysaccharidosis VI

Organism: Homo sapiens
Source: DISEASES (Jensen lab), knowledge channel; confidence from 1 to 5

A mucopolysaccharidosis characterized by a deficiency of the lysosomal enzyme N-acetylgalactosamine 4-sulfatase.

Genes annotated directly (1):
- ARSB (arylsulfatase B): confidence 5, MedlinePlus

Identifier: DOID:12800
Synonyms: ARSB deficiencies; ARSB deficiency; arylsulfatase B deficiencies; Arylsulfatase B Deficiency; deficiency of N-acetylgalactosamine-4-sulfatase; Maroteaux Lamy Syndrome
Parent terms: is a mucopolysaccharidosis
